Organism: Saccharomyces cerevisiae S288C
Source: Alliance of Genome Resources disease annotations
Evidence codes: IEA electronic annotation

Associated genes (1):
- CCH1 (calcium channel protein CCH1): implicated via orthology, IEA based on CACNA1C (Hsa)

Disease: Brugada syndrome 3
A Brugada syndrome that has material basis in heterozygous mutation in the gene encoding the alpha-1C subunit of the L-type voltage-dependent calcium channel (CACNA1C) on chromosome 12p13.
Identifier: DOID:0110220
Synonyms: BRGDA3
Parent terms: is a Brugada syndrome
